Phenotype: Absent primary metaphyseal spongiosa
Species: Homo sapiens
Database: Human Phenotype Ontology gene annotations
Identifier: HP:0003332
Parent terms: is a Abnormal metaphyseal trabeculation

Genes with this phenotype in their diseases (1):
- TRPV4 (transient receptor potential cation channel subfamily V member 4): metatropic dysplasia (OMIM:156530)
